# FOXA1 (forkhead box A1) (part 10 of 12)

Organism: Homo sapiens
Source: UniBind robust binding sites
Method: ChIP-seq peaks with a well-placed motif match, within 1000 bases of a transcription start site; from most of the collection's experiments

Genes with a site, most supported first, continued:
ENSG00000253520, CANX, MAML1, TBC1D9B, MAPK9-DT, RNU1-17P, BTNL3, TRIM41, LINC03066, AL033381.2, LOC124906551, ECI2, ECI2-DT, ENSG00000230570, TXNDC5, ENSG00000216781, ENSG00000290062, ENSG00000233656, LOC100130357, AL008729.2, RN7SKP204, RANBP9, DTNBP1, RNU6-1114P, ENSG00000219314,
SUMO2P13, AL357052.1, ID4, AL133268.4, SLC17A3, H1-3, H2AC10P, H2BC10, ENSG00000290789, VN1R12P, ZNF391, ZSCAN9, ZKSCAN4, RNU2-45P, COX8CP1, ENSG00000204709, OR2J3, OR2J4P, OR2H1, UBD, SNORD32B, RPL13AP, AL645939.4, AL645939.5, HCP5B,
AL662873.1, ENSG00000236603, RPL7P4, RN7SL353P, ENSG00000230994, ENSG00000225851, LTB, AIF1, CSNK2B, GPANK1, ABHD16A, VWA7, HSPA1A, HSPA1L, EHMT2, FKBPL, PBX2, ATP6V1FP1, PPARD, RPL10A, LOC124901310, SRPK1, MIR3925, RNF8, CCDC167,
MDGA1, BTBD9-AS1, BTBD9, DAAM2-AS1, TFEB, TOMM6, AL136131.2, VEGFA, AL136131.3, TMEM63B, AARS2, ENSG00000286417, RCAN2, ADGRF1, EEF1A1P42, ENSG00000218363, ENSG00000217527, ENSG00000146147, SPTLC1P3, ENSG00000220483, AL606923.2, ENSG00000230910, LOC127898563, KHDC1-AS1, ENSG00000243501,
OOEP, OOEP-AS1, LOC105377858, LOC124901509, ENSG00000238156, RNA5SP209, LCAL1, ENSG00000261970, ENSG00000279659, AL078599.2, RNU6-130P, PRSS35, CGA, HSPD1P10, GJB7, ENSG00000216324, LYRM2, ENSG00000287789, AL080284.1, MANEA, AL080316.1, ENSG00000289501, ENSG00000216378, SEC63, AL359711.2,
SMPD2, PPIL6, LOC105377940, AMD1, GTF3C6, ENSG00000229276, ENSG00000236347, LINC02880, HDAC2, HS3ST5, RWDD1, ENSG00000289304, SLC35F1, RPS15AP21, ENSG00000219784, RNU2-8P, TRDN, ENSG00000286299, HDDC2, VIM2P, ENSG00000226149, SNORD100, LOC101928373, LOC124901408, LOC124901409,
ENSG00000237499, LOC153910, LTV1, ENSG00000276680, EPM2A, AL138916.2, ENSG00000273997, LOC124901527, ENSG00000226193, ENSG00000275419, NOX3, LOC115308161, ENSG00000233044, RNU6-293P, ENSG00000213073, AL162582.1, ENSG00000274903, PACRG-AS3, ENSG00000112541, AL627443.3, LINC01558, DACT2, THBS2, AL354892.1, AL354892.2,
ERMARD, LINC00574, LINC03014, LINC03015, PDGFA, PRKAR1B-AS2, NUDT1, SDK1-AS1, ENSG00000283991, RADIL, MIR589, RNF216, ENSG00000290835, RPL23AP51, ENSG00000222974, AC006041.1, AGR3, SP8, LINC01162, SNHG26, GPNMB, MALSU1, NPY, SNX10-AS1, KIAA0087,
ENSG00000280255, LINC03095, HOXA11, ENSG00000273961, ENSG00000278334, ENSG00000277553, ENSG00000213783, AC004549.1, ENSG00000174495, AC005013.1, ENSG00000235669, ZNRF2, ENSG00000228015, NCAPD2P1, NPSR1-AS1, ENSG00000289335, ENSG00000234457, AOAH-IT1, RNU6-565P, SFRP4, ENSG00000290084, TRG-AS1, TRGV5, ENSG00000106540, AC004837.3,
ENSG00000273444, ENSG00000289403, AC005537.1, URGCP-MRPS24, NUDCD3, RPL36AP27, LOC100419775, SEPTIN7P2, ENSG00000291208, LINC03209, PKD1L1, HUS1, SPMIP7, DDC-AS1, ENSG00000288798, LOC124900240, AC006459.1, LINC01445, EGFR-AS1, NIPSNAP2, SNORA15, ENSG00000227910, ENSG00000287588, ENSG00000230639, ZNF273,
ENSG00000282381, CCT6P1, LINC03006, CCT6A2P, LINC03011, ENSG00000230295, AC005482.1, POM121, LAT2, CLIP2, ENSG00000287815, RCC1L, RNU6-863P, HSPB1, UPK3B, GSAP, ENSG00000273341, ENSG00000237620, ENSG00000287488, LOC101927269, ENSG00000229436, ENSG00000289996, ENSG00000224134, SEMA3A, ABCB4,
ADAM22, COX6A1P7, STEAP1, PTP4A1P3, NIPA2P1, ENSG00000266794, ENSG00000231153, ENSG00000271159, RNU7-188P, ENSG00000231764, ENSG00000284840, ZSCAN25, TRIM4, AC004522.4, AZGP1, MBLAC1, AC073842.2, STAG3, GPC2, MOSPD3, GIGYF1, EPO, UFSP1, TRIM56, NAT16,
DGAT2L7P, RPSAP46, CUX1, AC105052.5, RNU6-1136P, LRRC17, ORC5, KMT2E, ENSG00000239569, RNU6-1322P, NAMPT, LARP1BP2, PRKAR2B, LOC105375448, LOC100420226, ENSG00000180019, HRAT17, AC092590.1, LOC102724434, ENSG00000213050, RNU6-581P, TSPAN12, RNU6-296P, ASB15, SND1-IT1,
PRRT4, ENSG00000272601, ATP6V1F, FLNC-AS1, RNY1P11, UBE2H, ENSG00000244036, CPA4, LINC00513, AKR1B15, ENSG00000289175, NUP205, SLC13A4, AC024084.1, AC078842.1, DGKI, ENSG00000231923, TMEM213, HIPK2, RNU4-74P, AC073878.2, MTCO1P55, TRBV5-3, ENSG00000226592, ENSG00000213210,
ENSG00000234565, ZNF425, ZNF746, WDR86, WDR86-AS1, ENSG00000239911, ENSG00000231139, XRCC2, ENSG00000229365, AC006372.2, KBTBD11-AS1, AC019257.2, AC027251.1, LOC124902045, FAM66B, ENSG00000254543, AC087269.3, ENSG00000254091, PRSS51, AF131215.4, MTMR9, AF131216.4, LINC00208, ENSG00000254527, ENSG00000248423,
AC079193.2, RPL9P20, ENSG00000278886, ATP6V1B2, LGI3, ENSG00000253125, LOC254896, AC100861.2, R3HCC1, SINHCAFP3, NEFL, ENSG00000253100, ENSG00000234770, SCARA5, ELP3, AC025871.3, ENSG00000253567, ENSG00000288735, LINC00589, RNU6-1218P, ENSG00000279041, POFUT3, MTCYBP19, MTND5P41, MTND6P19,
ENSG00000253181, RN7SL709P, STAR, RNU6-323P, NSD3, HTRA4, AC108863.2, SNORD38D, IDO1, AC007991.2, IDO2, AC010857.1, SFRP1, GPAT4, ENSG00000253133, ENSG00000289514, ENSG00000271938, ENSG00000289603, IKBKB-DT, RNF170, MTND2P38, MTND1P7, ENSG00000215179, ENSG00000215177, ENSG00000254065,
UBE2V2, LOC124902078, ENSG00000253924, RPL34P17, ST18, RB1CC1, ENSG00000288818, AC022679.2, TMEM68, PLAG1, LINC01606, ENSG00000251142, UBXN2B, NKAIN3, XRCC6P4, AC011978.2, LOC105375875, ENSG00000253894, AC018953.1, BHLHE22, PPIAP86, C8orf44, MCMDC2, AC022893.1, AC087627.1,
AC100782.1, ENSG00000261618, ENSG00000253391, ENSG00000260317, PAG1, AC009902.3, FABP5, ENSG00000280193, SNX16, LINC02235, LOC101927141, LINC02849, CALB1, ENSG00000254182, ENSG00000289502, C8orf88, RN7SKP231, AF181450.1, MIR8084, AC010834.3, PDP1, MIR378D2HG, MIR378D2, ENSG00000251234, KCNS2,
VPS13B, VPS13B-DT, AC107909.1, COX6C, AC105328.1, POLR2K, RNF19A, RPS20P23, ENSG00000236939, FZD6, LOC105369147, ENSG00000254644, ENSG00000253997, LINC03084, AC103853.2, PGAM1P13, EMC2, PKHD1L1, LOC100132280, LOC100420746, LINC00536, AC084114.1, ENSG00000225885, MIR548AZ, AC135166.1,
FAM91A1, AC090198.1, RN7SL329P, PRNCR1, AC018714.2, CASC8, ASAP1-IT2, ENSG00000289050, MTCO1P49, MTND2P7, ZFAT, LINC01591, AGO2, ENSG00000280303, ENSG00000253266, ENSG00000254183, GLI4, GFUS, NRBP2, SLC33A2, RECQL4, LRRC14, COMMD5, ENSG00000224836, CD274,
RANBP6, RN7SL25P, ENSG00000237158, RPL4P5, LOC100130801, LOC105375977, ENSG00000288556, ENSG00000289185, ENSG00000237137, AL512643.1, RPL7P33, BNC2-AS1, AL391834.2, MIR491, ENSG00000225027, KLHL9, ENSG00000235108, TUBB8P1, RMRPP5, LINC03106, ENSG00000287551, MIR873, MTCO3P30, AL589642.1, NFX1,
SNORD121B, ENSG00000228352, MYORG, DCTN3, DNAJB5, DNAJB5-DT, SPATA31G1, FANCG, ENSG00000287287, OR2AM1P, GNE, AL512604.3, EBLN3P, LINC01627, FRMPD1, RN7SKP171, ENSG00000176007, ENSG00000243085, LOC107984035, RAB28P3, RNU6-599P, FLJ43315, FAM74A3, AL354794.1, TJP2,
RNU2-5P, ENSG00000289163, C9orf57, RORB, CARNMT1, OSTF1, CDCA7P2, PCA3, RNU6-1303P, ENSG00000234819, TLE1-DT, ENSG00000231741, GOLM1, C9orf153, ENSG00000270688, ENSG00000235819, CDK20, ENSG00000287750, RPL21P85, SHC3, ROR2, ENSG00000225511, SNORA84, MIR3651, ENSG00000229530,
RNU6-714P, FAM120AOS, MIRLET7F1, MIRLET7A1, LINC02603, MIR2278, AL161729.3, LOC158434, AL133477.2, ENSG00000289356, MIR1302-8, XPA, AL499604.1, ANP32B, AL354726.1, CAVIN4, ZNF189, MRPL50, ENSG00000270982, ENSG00000230418, LOC100421294, ENSG00000279609, ENSG00000226825, PPIAP88, PTPN3,
ENSG00000250068, ORM2, SNORA70C, RPL10P3, RPL35AP22, AL354754.1, TUBB4BP6, FBXW2, B3GALT9, STOM, LOC102723324, PTGS1, ADGRD2, AL356309.2, AL356309.1, CFAP157, MIR4672, AL360268.1, CIZ1, TRUB2, COQ4, DOLPP1, AL592211.2, ENSG00000224307, HMCN2,
MIR6856, ENSG00000226987, ENSG00000285287, GTF3C4, DDX31, LOC105376306, RPL7A, SNORD36B, SNORD24, SURF2, SARDH, OLFM1, LINC02907, GLT6D1, NACC2, NOTCH1, MIR4674, ENSG00000272679, AL807752.3, SLC34A3, EHMT1, ENSG00000255585, CD99, ENSG00000228459, NLGN4X,
ENSG00000219870, WWC3, PRPS2, ENSG00000285602, LOC124905268, AP1S2, LOC100132857, TXLNG, PPEF1, AC004470.1, H2BP7, PCYT1B, ENSG00000228464, DMD, AL592043.1, ENSG00000271136, RPS15AP40, ENSG00000249467, ENSG00000235510, AC136489.1, ENSG00000226048, SLC9A7, ENSG00000235350, AC231533.1, PAGE4,
CCNB3, ENSG00000238190, TSPYL2, KANTR, AL591212.1, ENSG00000235416, ENSG00000275387, TRO, RRAGB, SPIN3, ZXDA, AL034397.2, ENSG00000228328, LOC124905293, RNA5SP507, LOC105373244, INGX, XIST, ENSG00000278039, FTX, ENSG00000277922, ATP7A, ENSG00000248503, MIR4328, ENSG00000224523,
ENSG00000232735, HDX, KLHL4, RPSAP15, PCDH11X, RPL26P36, ENSG00000229946, SYTL4, TRMT2B, CENPI, TAF7L, BTK, RPL36A-HNRNPH2, H2BP8, NXF4, FRMPD3, COL4A6, MIR1298, AGTR2, NUDT19P6, RNY3P16, UBE2A, ENSG00000290163, RNF113A, NDUFA1,
GRIA3, THOC2, RNU7-69P, TENM1, SMARCA1, ENSG00000228450, MIR18B, MIR20B, MIR19B2, MIR106A, MIR363, MIR92A2, RTL8C, MMGT1, LOC124905269, ENSG00000288642, ENSG00000275508, RNA5SP516, LOC105373347, L29074.1, XRCC6P2, RNA5SP525, GDI1, PLXNA3, FAM3A,
SNORA56, MTCP1, ENSG00000270726, TBL1Y, ZNF736P10Y, TTTY14, TTTY4B, ENSG00000283040, AL645608.2, HES4, SDF4, B3GALT6, MXRA8, ENSG00000272455, VWA1, TMEM240, MIB2, CDK11B, FO704657.1, NADK, AL590822.1, PEX10, PRXL2B, ENSG00000289610, GFOD3P,
HES2, ESPN, ENSG00000228750, ENSG00000237436, AL034417.4, SLC45A1, MIR34A, H6PD, TMEM201, CTNNBIP1-AS1, LZIC, NMNAT1, AL357140.2, RBP7, PGD, CASZ1, HSPE1P24, MASP2, FBXO6, NPPB, MIR4632, AC254633.1, RNU6-1265P, CASP9, RSC1A1,
ENSG00000224321, ARHGEF19, RNU1-1, ENSG00000268869, RNU1-5P, AL590644.1, IGSF21, ENSG00000280222, AL137127.1, MRTO4, AKR7A3, ENSG00000284710, ENSG00000226664, LOC124903871, MUL1, PINK1, HP1BP3, ENSG00000186543, ENSG00000271428, EPHA8, LUZP1, ENSG00000289014, AL109936.6, AL591178.1, LINC02800,
AL031280.1, MTFR1L, AL020996.1, MIR3917, ENSG00000252190, LOC124900433, AL391650.2, CATSPER4, CEP85, SH3BGRL3, DHDDS, RPL17P9, ENSG00000224129, OSTCP2, NPM1P39, LOC105376892, AHDC1, FGR, ENSG00000233975, CHMP1AP1, PPP1R8, ENSG00000286433, XKR8, AL512288.1, ATP5IF1,
ENSG00000290123, ENSG00000270605, SESN2, RNU6ATAC27P, ENSG00000231468, LINC01756, AL137027.1, NKAIN1, ZCCHC17, FABP3, PEF1, ENSG00000235790, AC114488.3, MIR4254, KHDRBS1, LCK, TSSK3, FAM229A, SYNC, AL031602.2, RPL18AP4, AL513327.3, MIR3605, CSMD2, DLGAP3,
LOC105378644, ADPRS, COL8A2, LSM10, GRIK3, MIR5581, MANEAL, RNU6-584P, MIR3659, RHBDL2, AKIRIN1, NDUFS5, RNA5SP44, AL442071.1, BMP8A, PABPC4-AS1, AL035404.2, ENSG00000225333, TRIT1, CAP1, RLF, ZNF684, RIMKLA, CCDC30, AC098484.2,
YBX1, ATP6V0CP4, SLC2A1, SLC2A1-DT, KDM4A, ENSG00000284989, ENSG00000233674, ENSG00000227163, ENSG00000226804, RPS8, AL592166.1, SNORD55, RPS15AP11, PLK3, EIF2B3, PRDX1, ENSG00000225447, ENSG00000227857, RAD54L, FAAH, DMBX1, MKNK1-AS1, NENFP1, CYP4A44P, CYP4A22,
MTND1P34, ENSG00000226133, AGBL4, RPS2P11, ENSG00000229316, MIR4421, AL050343.2, NRDC, GPX7, ZYG11A, ENSG00000227644, AC119428.2, RPL37P7, LRRC42, CDCP2, TMEM61, LOC105378736, ENSG00000199831, AL390243.1, DAB1-AS1, AL592431.2, AL592431.1, HOOK1, NFIA-AS2, L1TD1,
ENSG00000237227, ANGPTL3, ALG6, ENSG00000185031, COX6CP13, ENSG00000224570, DYNLT5, DIRAS3, LINC03102, ENSG00000227016, AC105271.1, ENSG00000224493, ST6GALNAC3, AC103591.4, RNA5SP22, AL138799.2, AL035706.1, LOC124904808, ENSG00000289881, SSX2IP, DNAI3, BCL10, ENSG00000223653, AL360219.1, LOC124900422,
CLCA1, LOC105378831, ENSG00000241975, GBP4, AC099063.4, LRRC8C, ENSG00000271949, ENSG00000226394, GFI1, SNORA66, RN7SL692P, RPL36AP11, ENSG00000229567, MIR760, AL049796.1, DNTTIP2, ABCA4, ENSG00000235501, AC092802.3, AC092802.2, LOC101060164, SEC63P1, AC104457.2, ENSG00000230402, ENSG00000225938,
S1PR1, RPSAP19, ENSG00000233359, AC095032.2, RNPC3, RNPC3-DT, ENSG00000285981, ENSG00000289612, AL160171.1, ENSG00000290126, PSRC1, AL355310.3, ENSG00000235045, GSTM3, CSF1, ENSG00000273373, ENSG00000237415, CTTNBP2NL, TAFA3, ENSG00000229020, MTND5P20, RPS2P14, RSBN1, AL137856.1, TSPAN2,
ENSG00000274468, CASQ2, ENSG00000214204, ATP1A1, LINC01762, AL390066.2, AL157904.1, ENSG00000228453, LOC105378933, AL139420.2, ENSG00000224238, HAO2, HAO2-IT1, HSD3BP2, HSD3B1, RNU6-465P, RNVU1-23, AC239800.2, RNVU1-28, ENSG00000283752, NBPF25P, ANKRD35, LIX1L, AC243547.2, LOC124904613,
ENSG00000290578, NBPF12, ENSG00000283342, AC241644.2, GPHRB, LOC124904403, NOTCH2NLC, SF3B4, TARS2, ADAMTSL4, LOC112268239, RNU6-1042P, CTSK, SEMA6C, ENSG00000289288, RNU6-1062P, ENSG00000234614, S100A11, HRNR, ENSG00000183586, LCE3D, LCE1E, LCE1D, LCE1B, IVL,
SPRR1A, LOC124900435, SPRR2E, PGLYRP3, RNU6-160P, S100A7P1, SLC27A3, MIR6737, ENSG00000285779, MIR190B, LOC124904806, ATP8B2, RNU7-57P, MIR4258, DCST1, TRIM46, KRTCAP2, GBA1LP, GBA1, RAB25, SEMA4A, AL139130.1, MIR9-1, AL365181.1, AL365181.4,
AL590666.4, AL590666.3, AL590666.1, PRCC, NTRK1, ENSG00000237842, ENSG00000286073, ENSG00000286151, LOC105371458, KIRREL1, OR6K1P, OR6N2, PYDC5, AIM2, RNA5SP60, ACKR1, ENSG00000215846, ENSG00000231100, APCS, SLAMF8, ENSG00000290105, ENSG00000279430, IGSF9, AL121987.1, PEA15,
SLAMF1, SLAMF7, ENSG00000289121, RRM2P2, COMMD6P1, ENSG00000273112, RPS23P10, ENSG00000285636, UHMK1, RNU6-755P, AL451074.5, RPS3AP10, LOC112268276, AL583804.1, FMO7P, GPA33, ANKRD36BP1, RPL7AP19, LINC00970, ENSG00000285622, ENSG00000232959, NTMT2, ENSG00000213060, MIR3120, MIR214,
MIR199A2, ENSG00000229785, ENSG00000279061, RPL26P11, TEX50, RN7SKP160, ENSG00000237317, ENSG00000231378, ENSG00000236021, MIR4424, COX5BP8, SOAT1, AL162431.1, AL358393.1, CACNA1E, ENSG00000271269, DHX9, ENSG00000287808, RNU6-41P, AL354953.1, ARPC5, APOBEC4, ENSG00000289581, AL133553.1, PTGS2,
ENSG00000273129, FDPSP1, ENSG00000238108, AL359081.1, ENSG00000228215, AL136987.1, ENSG00000228687, RN7SKP126, MIR1278, AL357793.1, MIR4735, ENSG00000273844, ENSG00000235748, C1orf53, ENSG00000287989, PTPRC-AS1, ENSG00000290125, RNU6-570P, DDX59-AS1, RPL34P6, TNNT2, LAD1, AC119427.1, ENSG00000223396, TIMM17A,
SYT2, ACTG1P25, ENSG00000291234, PPFIA4, ENSG00000234775, ENSG00000229652, PRELP, OPTC, AL592146.1, ETNK2, AL592114.3, AC096675.1, LEMD1, AC119673.1, PM20D1, AVPR1B, AVPR1B-DT, AC244034.2, DYRK3, DYRK3-AS1, FCAMR, ZP3RP, ENSG00000284237, ENSG00000287046, LINC01696,
LAMB3, HSD11B1-AS1, SYT14, ENSG00000234233, ENSG00000226986, AC092017.4, AC105275.2, AC096637.1, RN7SL344P, NENF, LOC105372906, ENSG00000228067, AC092803.1, AC092803.4, ENSG00000226036, FLVCR1, FLVCR1-DT, ENSG00000213036, ENSG00000224584, LOC124904778, USH2A-AS2, ENSG00000228247, ENSG00000286775, ENSG00000223375, ENSG00000213033,
XRCC6P3, ENSG00000231529, LINC01352, AL445423.1, ENSG00000226211, AL360013.2, LINC02257, QRSL1P2, AL513314.1, ENSG00000267305, LOC124904522, AL359979.1, AC138393.3, SEPTIN7P13, ENSG00000291068, CNIH3, CNIH3-AS2, DNAJB6P6, AL596330.2, AL591895.1, MIR6741, ENSG00000236636, LINC01641, GJC2, LOC101927401,
AL139288.1, MIR4666A, RNA5S12, RHOU, AL162595.2, RNU6-180P, ENSG00000229367, COG2, C1orf198, ENSG00000223393, AL118511.3, ENSG00000288037, ENSG00000229595, TRIM67, SPRTN, EXOC8, ENSG00000224436, RN7SL299P, RNU4-77P, MIR4427, AL713868.1, ENSG00000236244, AL161640.1, ENSG00000286263, ENSG00000227962,
ERO1B, EDARADD, HEATR1, ENSG00000289628, MTND2P27, MTND1P25, ENSG00000234872, AL365184.1, THAP12P8, RPL36P6, BECN2, RN7SKP12, ENSG00000225401, AL451007.2, C1orf202, RNU1-132P, ENSG00000223519, AHCTF1, ZNF695, ZNF669, ZNF496, ENSG00000289728, OR2W5, GCSAML, ENSG00000290608,
OR2T12, LOC105373277, OR2T11, RNU6-1205P, TUBB8, ADARB2-AS1, ENSG00000289427, LOC124902532, PITRM1-AS1, ENSG00000288657, AL356433.1, LINC00703, AC022535.1, LINC00705, AKR1C1, U8, GDI2, AL596094.1, PRKCQ, PRKCQ-AS1, LINC00707, ENSG00000285988, LINC02642, ENSG00000271251, ENSG00000236420,
AL512770.1, AL353586.1, CDNF, HSPA14, MSANTD7, OLAH, ENSG00000228312, NMT2, C1QL3, AL353576.1, VIM, TMEM236, AC069023.1, ENSG00000230112, ENSG00000231920, AL157831.3, ARMC3, RNA5SP306, ENSG00000236894, RNU6-946P, LRRC37A6P, LOC124902596, EEF1A1P39, LOC124906892, RNU7-22P,
ENSG00000217094, ITGB1, RN7SL398P, RPL37P18, ENSG00000283000, AL117336.1, CCNY, ENSG00000271335, MTND4P18, MTND5P17, ENSG00000225355, VN1R53P, AL117339.4, ENSG00000224761, ENSG00000290887, ENSG00000290535, SEPTIN7P9, AL133216.1, VN1R54P, RNU6ATAC11P, ENSG00000230555, ZNF32-AS1, ENSG00000277757, PARGP1, TIMM23,
ENSG00000289636, LINC00842, GPRIN2, PTPN20, ANXA8, ENSG00000270369, ENSG00000251079, ENSG00000290453, SHLD2P3, AC068898.1, TIMM23B-AGAP6, TIMM23B, PARG, SGMS1, ENSG00000231588, AL512366.1, ENSG00000289527, AC036101.1, ZWINT, ENSG00000270192, UBE2D1, TMEM26-AS1, ENSG00000234489, JMJD1C-AS1, ENSG00000224412,
ENSG00000277056, ENSG00000289325, HERC4, RPL26P29, STOX1, ACTBP14, TSPAN15, NEUROG3, LOC101929021, MACROH2A2, NPFFR1, ADAMTS14, ENSG00000231471, AL731563.3, NUDT13, AC022400.4, ENSG00000235316, CHCHD1, ENSG00000288823, NDST2, ENSG00000272916, ENSG00000213731, ENSG00000277981, RNU6-1266P, AL391421.1,
AL133481.1, AL133481.3, ENSG00000235924, ENSG00000229616, ENSG00000233703, RNU6-441P, AC069540.2, TNPO1P1, ENSG00000280134, AL844892.2, ENSG00000281974, ENSG00000228055, ENSG00000231569, AL138767.1, PAPSS2, LIPF, LINC01375, RN7SKP143, ENSG00000213449, FGFBP3-AS1, FGFBP3, RN7SL644P, FFAR4, SLC35G1, ENSG00000235746,
CYP2C19, ENTPD1, RPL21P90, DNTT, LOC112268065, UBTD1, ANKRD2, CRTAC1, PYROXD2, HPS1, ENSG00000289758, GOT1, KAZALD1, RNU2-59P, FGF8, ARMH3, ELOVL3, MIR146B, ENSG00000272933, SFXN2, AL356608.1, ENSG00000289972, SH3PXD2A, SFR1, ENSG00000228261,
ENSG00000229466, AL589166.1, AL353740.1, DUSP5, RPL7P35, AL158163.1, ADRA2A, BTBD7P2, AL136119.1, RPS15AP30, ADRB1, RNU6-709P, ENSG00000279796, LOC101927692, RNU6-1121P, ATRNL1, EMX2, BAG3, INPP5F, WDR11, WDR11-DT, RN7SKP167, RNU6-728P, MIR3941, ENSG00000285955,
DMBT1L1, FAM24B-CUZD1, C10orf88, HMX2, MMP21, ENSG00000213170, ADAM12, LINC00601, ENSG00000287326, ENSG00000270778, MKI67, FP565171.1, PPP2R2D, BNIP3, STK32C, PWWP2B, AL451069.2, ENSG00000226900, ENSG00000232903, LINC01168, AL360181.1, CLUHP5, PSMD13, ENSG00000277290, AC136475.3,
RNH1, AC137894.3, MIR210, MIR210HG, IRF7, AP006621.4, SLC25A22, PANO1, CHID1, ENSG00000198788, TOLLIP-DT, ENSG00000287935, BRSK2, MOB2, KRTAP5-5, SYT8, AC051649.1, RNU6-878P, KCNQ1, TRPM5, SNORA54, TSSC2, RHOG, AC090587.2, TRIM21,
ENSG00000291144, OR51D1, LOC124900304, ENSG00000290650, OR52A4P, OR51V1, OR51B2, UBQLNL, OR52H1, OR52B5P, OR52Q1P, CCKBR, ENSG00000270435, CAVIN3, LOC101927825, RRP8, ILK, ENSG00000255390, ENSG00000291143, ENSG00000254712, SYT9-AS1, OVCH2, AC104237.1, RIC3-DT, AKIP1,
DENND5A, RNU6ATAC33P, ENSG00000289976, CSNK2A3, AC023946.1, MIR8070, TEAD1-AS1, ENSG00000255018, LINC02548, LINC02683, OTOG, MYOD1, SERGEF, ENSG00000255448, ENSG00000256464, MRGPRX6P, MRGPRX9P, ENSG00000270607, MIR4694, SLC6A5, RNA5SP336, AC040936.1, LINC01495, LOC105376588, LOC100131557,
ENSG00000255489, EEF1A1P47, AL353699.1, ELP4-AS1, AL035078.2, LOC124902847, QSER1, DEPDC7, CSTF3, CAPRIN1, PDHX, APIP, PAMR1, AL135934.1, AC090692.3, WEE2P1, RAG1, TRAF6, ENSG00000280331, RPL7AP56, LINC02759, RNU6-365P, AC090138.1, HSD17B12, ALKBH3,
EXT2, ALX4, RPL7AP79, LINC02685, AC018716.2, CHST1, CRY2, FREY1, DGKZ, AC127035.1, SLC39A13, PSMC3, RNU5E-10P, KF459542.1, KBTBD4, OR4C5, TRIM51G, ENSG00000205044, ENSG00000287538, ENSG00000254518, SEPTIN7P11, ENSG00000214883, OR4A3P, OR4V1P, TRIM51,
ENSG00000290744, OR8I4P, OR8U1, OR5AP1P, OR9G1, RTN4RL2, YPEL4, CLP1, MED19, ENSG00000290827, ENSG00000255146, OR10Q1, OR5BC1P, ENSG00000289621, GLYATL1-AS1, RN7SL435P, OR4D7P, MIR3162, PATL1, CBLIF, MS4A3, MS4A5, MS4A13, ENSG00000279549, TMEM216,
LOC105369329, DAGLA, MYRF-AS1, MIR6746, BEST1, MIR6748, SNORD28, LOC124900306, PLAAT3, LNCROPM, ENSG00000271100, ZFTA, RCOR2, RNU6-45P, COX8A, ENSG00000256100, FLRT1, AP000721.2, ENSG00000289486, PPP1R14B, PPP1R14B-AS1, KCNK4, KCNK4-CATSPERZ, CCDC88B, LINC02723,
MIR194-2, ENSG00000270775, SAC3D1, CAPN1, CAPN1-AS1, POLA2, ENSG00000285816, AP000944.6, LOC105369344, TIGD3, ENSG00000289231, ENSG00000290057, ENSG00000277599, ENSG00000278050, ENSG00000278144, RELA, RELA-DT, AP5B1, C11orf68, TSGA10IP, CST6, SF3B2, CNIH2, ENSG00000245156, BRD9P1,
RNU1-84P, NPAS4, ENSG00000254596, BBS1, CCS, CCDC87, LRFN4, C11orf86, AP001885.2, ENSG00000283257, ENSG00000231793, NUDT8, MIR4691, AP002807.1, KMT5B, LRP5, AP000808.1, MIR3164, SMIM38, MYEOV, ENSG00000255606, LTO1, ANO1, AP003783.1, ACTE1P,
AP003498.2, NUMA1-AS1, LINC01537, ATG16L2, ENSG00000285693, AP000763.4, ENSG00000231726, AP002993.1, DNAJB13, AP003717.1, RNA5SP343, P4HA3-AS1, RPL36AP38, ENSG00000227615, AP001972.1, KLHL35, ENSG00000255326, AP001922.6, AP001922.2, UVRAG, RNA5SP344, AQP11, COPS8P3, AP002768.1, AP001547.1,
TENM4, AP006295.1, AP003464.1, FAM181B, ENSG00000274004, ENSG00000250257, RNU6-560P, ENSG00000254699, ME3, ENSG00000280339, HNRNPCP8, ENSG00000254843, ENSG00000254582, ENSG00000254794, GRM5-AS1, GRM5, H3P34, ENSG00000279045, TRIM49D2, ENSG00000279299, CHORDC1, ENSG00000280367, TUBAP2, MIR4490, RPS3AP42,
AP003171.1, ENSG00000278892, ENSG00000233737, ENSG00000255515, CEP295, SCARNA9, ENSG00000273885, ENSG00000275146, HPRT1P3, FUT4, LOC100420802, RNA5SP345, JRKL, RN7SKP115, CEP126, RNA5SP535, AP000942.2, LOC124902739, MMP20-AS1, MMP12, MTND1P36, MTND2P26, CASP1, ENSG00000254767, CARD18,
ENSG00000255403, RNU6-277P, ENSG00000254811, LOC100422300, GUCY1A2, RAB39A, RNA5SP349, AP003049.2, ENSG00000254798, ENSG00000287245, ENSG00000224776, AP003973.2, POU2AF2, LOC100132078, AP002008.1, ENSG00000254450, ENSG00000271025, ENSG00000254638, BCO2, RNU6-44P, LINC02764, AP002840.2, TMPRSS5, AP000462.1, AP000997.3,
ENSG00000246100, ENSG00000244259, ENSG00000239600, BUD13, ZPR1, TAGLN, BACE1, FXYD2, IL10RA, TREH, ENSG00000254621, CXCR5, BCL9L, RPS25, TRAPPC4, ENSG00000283704, AP003392.4, NHERF4, LOC124900316, LOC107984399, ENSG00000285509, RNU6-592P, UBASH3B, LOC124902828, ZNF202,
ENSG00000290080, OR8B5P, OR8X1P, OR8A1, RNA5SP352, MSANTD2, MSANTD2-AS1, PKNOX2-AS1, ENSG00000278215, ENSG00000257271, MIR6090, ENSG00000288975, TP53AIP1, ZNF123P, TMEM45B, ENSG00000287426, LOC105369576, AP003486.1, AP002856.2, JAM3, B3GAT1, AP004550.1, LOC102723544, AC006205.1, DCP1B,
AC005342.1, ENSG00000256837, ENSG00000203648, LOC124902860, ENSG00000236908, ENSG00000288729, ENSG00000256969, GAU1, LOC390282, ENSG00000255973, TNFRSF1A, GAPDH, ENSG00000255966, ENSG00000269968, NOP2, ACRBP, U47924.3, SCARNA12, LPCAT3, ENSG00000255977, ENSG00000284327, ENSG00000255885, SLC2A3, POU5F1P3, ENSG00000256589,
AC092746.1, ENSG00000280345, AC006581.2, ENSG00000256975, LOC100421202, ENSG00000255734, CLEC7A, EIF2S3B, TAS2R7, TAS2R9, TAS2R10, PRH1, TAS2R50, TAS2R31, TAS2R63P, ENSG00000274551, RPL21P100, ENSG00000271370, AC008115.1, RPL37AP9, RPS6P1, GPRC5D, AC007688.3, GRIN2B, GUCY2C,
SMCO3, ERP27, SLC15A5, PLCZ1, EEF1A1P4, ENSG00000240328, ENSG00000290524, LDHB, ENSG00000285854, ENSG00000256615, AC010185.1, ABCC9, ENSG00000283582, ST8SIA1, AC084819.1, ENSG00000115934, SOX5-AS1, BCAT1, ENSG00000255921, AC092794.1, ENSG00000255968, SMCO2, ENSG00000256056, TSPAN11, DDX11,
DDX11-AS1, ENSG00000291250, ENSG00000291251, MREGP1, LOC100420981, ST13P9, AC087897.2, LOC100421126, ENSG00000257237, LINC02406, AC121334.3, SLC2A13, ENSG00000260943, PDZRN4, LINC02400, ENSG00000257114, MRPS36P5, PUS7L, IRAK4, DBX2, ENSG00000257319, PCED1B-AS1, AC004466.3, AC121338.1, AC004801.5,
SENP1, CCDC184, AC024257.4, OR5BJ1P, OR8T1P, RPS10P20, OR8S1, RND1, RNU6-600P, FKBP11, WNT10B, WNT1, RHEBL1, ENSG00000291295, TROAP, ENSG00000258104, FAIM2, CERS5, ENSG00000257531, RNU6-1093P, ATF1, HIGD1C, AC008121.3, LETMD1, CSRNP2,
AC139768.1, RNU6-574P, ATG101, ENSG00000257989, KRT75, KRT6C, KRT71, ENSG00000257343, BTBD10P1, ENSG00000257404, ENSG00000241146, ENSG00000257808, LOC100419830, AC023794.5, SMUG1, SCAT2, NFE2, ITGA5, GLYCAM1, DCD, OR6C76, OR6C68, ENSG00000270458, ENSG00000257390, PYM1,
AC025162.2, RPL41, AC073896.5, STAT2, TIMELESS, ATP5F1B, SHMT2, AC137834.2, AGAP2-AS1, TSPAN31, CDK4, LOC100506869, RNU4-20P, RPL32P26, AC078814.1, ENSG00000258117, LOC100419700, XPOT, MIR6074, RAB11AP2, LINC02420, ENSG00000251301, CPM, AC020656.1, ENSG00000257139,
AC092881.2, ENSG00000289283, ENSG00000257302, AC025575.1, LOC124900319, ENSG00000258332, CCNG2P1, GLIPR1L1, AC121761.2, GLIPR1, OSBPL8, ENSG00000257526, LINC02464, AC130415.1, AC079362.1, ENSG00000257604, AC073569.3, AC074031.1, MIR4699, PPFIA2-AS1, AC090680.1, ALX1, ENSG00000258173, AC079598.1, ENSG00000258179,
AC024941.1, LOC105369887, LINC02458, ENSG00000257820, AC010201.2, ENSG00000286021, LINC00615, DCN, AC123512.1, CLLU1-AS1, NACAP8, PLXNC1, AC073655.2, ENSG00000236349, AMDHD1, ENSG00000258251, ENSG00000275231, ENSG00000273570, SLC9A7P1, TMPO-AS1, RNA5SP366, ENSG00000257489, SCYL2, DEPDC4, ENSG00000202249,
RNU6-101P, ENSG00000258288, DRAM1-AS1, ENSG00000258142, ENSG00000283052, ENSG00000257254, PAH, ENSG00000257415, ENSG00000257994, ENSG00000257681, NFYB, EID3, ENSG00000279176, AC089985.1, WASHC4, AC007695.1, RPL17P38, WSCD2, ENSG00000257221, CORO1C, SVOP, ENSG00000279630, GIT2, C12orf76, MIR3657,
AC004217.1, ENSG00000257658, RPH3A, OAS3, CFAP73, SDS, SDSL, ENSG00000255830, TBX3-AS1, AC078880.4, ENSG00000257407, LOC100506551, WSB2, RNA5SP374, MIR1178, GCN1, ENSG00000289401, AC069234.4, AC069234.3, MIR4700, AC069234.1, OASL2P, CAMKK2, LOC124903037, SETD1B,
HPD, AC068768.1, AC145423.3, TCTN2, ENSG00000286092, DNAH10, ENSG00000256827, ENSG00000280354, AC073593.2, DHX37, THRIL, TOMM6P1, ENSG00000280125, ENSG00000279171, AC079949.3, AC079949.2, AC079949.6, AC068787.2, AC025160.1, LOC100419932, GLT1D1, ENSG00000279478, ENSG00000256151, ENSG00000230294, AC073578.5,
NOC4L, DDX51, AC148477.2, AC148477.4, FBRSL1, CHFR, ENSG00000236617, ENSG00000234894, PSPC1P1, MPHOSPH8, ENSG00000289235, ENSG00000225585, ENSG00000289133, LINC00539, ENSG00000236953, ENSG00000233440, ENSG00000235205, ENSG00000227893, ENSG00000205822, ENSG00000285228, AL391560.2, AMER2, ENSG00000279550, MTMR6, RNU6-78P,
ENSG00000234706, ENSG00000278413, GPR12, ENSG00000230641, MTIF3, ENSG00000289827, LINC00543, EEF1A1P3, ENSG00000279393, EIF4A1P7, SLC7A1, LINC00385, ENSG00000232489, ALOX5AP, ENSG00000286286, ENSG00000277319, AL138708.1, ENSG00000229715, ZAR1L, AL161891.1, ENSG00000227254, AL161716.1, SCAND3P1, MAB21L1, ENSG00000215486,
NDE1P2, ENSG00000232378, POSTN, ENSG00000225350, STOML3, MIR4305, RNY3P9, MORF4L1P4, RNU6-57P, RGCC, VWA8, VWA8-AS1, ENSG00000271216, NUFIP1, GPALPP1, GTF2F2, LINC01198, LRCH1, HTR2A, NAP1L4P3, AL158196.1, ENSG00000224510, CDADC1, ENSG00000176882, EBPL
